heat sensitivity: decreased (part 3 of 5)
Saccharomyces cerevisiae S288C, Saccharomyces Genome Database phenotype annotations

Sensitivity to temperatures that are higher than optimal growth temperature.

Genes whose perturbation gives this phenotype, continued:
- NVJ1: null, systematic mutation set, elevated temperature, ramp temperature from ambient to 30 deg C immediately, hold 1 min at 30 deg C, ramp temperature from PMID:21814286
- PRM9: null, systematic mutation set, elevated temperature, ramp temperature from ambient to 30 deg C immediately, hold 1 min at 30 deg C, ramp temperature from PMID:21814286
- PIR1 (beta-1,3-glucan linked protein): null, systematic mutation set, elevated temperature, ramp temperature from ambient to 30 deg C immediately, hold 1 min at 30 deg C, ramp temperature from PMID:21814286
- YTP1: null, systematic mutation set, elevated temperature, ramp temperature from ambient to 30 deg C immediately, hold 1 min at 30 deg C, ramp temperature from PMID:21814286
- PSH1: null, systematic mutation set, elevated temperature, ramp temperature from ambient to 30 deg C immediately, hold 1 min at 30 deg C, ramp temperature from PMID:21814286
- COQ10: null, systematic mutation set, elevated temperature, ramp temperature from ambient to 30 deg C immediately, hold 1 min at 30 deg C, ramp temperature from PMID:21814286
- VRL1: null, systematic mutation set, elevated temperature, ramp temperature from ambient to 30 deg C immediately, hold 1 min at 30 deg C, ramp temperature from PMID:21814286
- RPL13A: null, systematic mutation set, elevated temperature, ramp temperature from ambient to 30 deg C immediately, hold 1 min at 30 deg C, ramp temperature from PMID:21814286
- ATG1: overexpression, systematic mutation set, elevated temperature (39°C), abrogates toxicity PMID:27693355
- SLM2: null, systematic mutation set, elevated temperature, ramp temperature from ambient to 30 deg C immediately, hold 1 min at 30 deg C, ramp temperature from PMID:21814286; overexpression, systematic mutation set, elevated temperature (39°C), abrogates toxicity PMID:27693355
- MNE1: null, systematic mutation set, elevated temperature, ramp temperature from ambient to 30 deg C immediately, hold 1 min at 30 deg C, ramp temperature from PMID:21814286
- YAL066W: null, systematic mutation set, elevated temperature, ramp temperature from ambient to 30 deg C immediately, hold 1 min at 30 deg C, ramp temperature from PMID:21814286
- LAM5: null, systematic mutation set, elevated temperature, ramp temperature from ambient to 30 deg C immediately, hold 1 min at 30 deg C, ramp temperature from PMID:21814286
- IRC13: null, systematic mutation set, elevated temperature, ramp temperature from ambient to 30 deg C immediately, hold 1 min at 30 deg C, ramp temperature from PMID:21814286
- RPS0A: null, systematic mutation set, elevated temperature, ramp temperature from ambient to 30 deg C immediately, hold 1 min at 30 deg C, ramp temperature from PMID:21814286
- RAD6: overexpression, classical genetics, elevated temperature (39°C) PMID:17090950; null, systematic mutation set, elevated temperature, ramp temperature from ambient to 30 deg C immediately, hold 1 min at 30 deg C, ramp temperature from PMID:21814286
- FIT3: null, systematic mutation set, elevated temperature, ramp temperature from ambient to 30 deg C immediately, hold 1 min at 30 deg C, ramp temperature from PMID:21814286
- PET130: null, systematic mutation set, elevated temperature, ramp temperature from ambient to 30 deg C immediately, hold 1 min at 30 deg C, ramp temperature from PMID:21814286
- SRX1 (sulfiredoxin): null, systematic mutation set, elevated temperature, ramp temperature from ambient to 30 deg C immediately, hold 1 min at 30 deg C, ramp temperature from PMID:21814286
- RRI1: null, systematic mutation set, elevated temperature, ramp temperature from ambient to 30 deg C immediately, hold 1 min at 30 deg C, ramp temperature from PMID:21814286
- YOR055W: null, systematic mutation set, elevated temperature, ramp temperature from ambient to 30 deg C immediately, hold 1 min at 30 deg C, ramp temperature from PMID:21814286
- SML1: null, classical genetics, elevated temperature (43°C) PMID:21369983
- PSG1: null, systematic mutation set, elevated temperature, ramp temperature from ambient to 30 deg C immediately, hold 1 min at 30 deg C, ramp temperature from PMID:21814286
- PIR3: null, systematic mutation set, elevated temperature, ramp temperature from ambient to 30 deg C immediately, hold 1 min at 30 deg C, ramp temperature from PMID:21814286
- YGL081W: null, systematic mutation set, elevated temperature, ramp temperature from ambient to 30 deg C immediately, hold 1 min at 30 deg C, ramp temperature from PMID:21814286
- YCP4: null, classical genetics, elevated temperature (40°C), increase in relative growth at the elevated temperature of 40 °C PMID:40076774; null, classical genetics, elevated temperature (40°C), increased relative growth at the elevated temperature of 40°C, after a prior freeze-thaw with an inc PMID:40076774
- DDR2 (Ddr2p): null, systematic mutation set, elevated temperature, ramp temperature from ambient to 30 deg C immediately, hold 1 min at 30 deg C, ramp temperature from PMID:21814286
- ERV15: null, systematic mutation set, elevated temperature, ramp temperature from ambient to 30 deg C immediately, hold 1 min at 30 deg C, ramp temperature from PMID:21814286
- WHI4: null, systematic mutation set, elevated temperature, ramp temperature from ambient to 30 deg C immediately, hold 1 min at 30 deg C, ramp temperature from PMID:21814286
- ISC10: null, systematic mutation set, elevated temperature, ramp temperature from ambient to 30 deg C immediately, hold 1 min at 30 deg C, ramp temperature from PMID:21814286
- LEM3 (Lem3p): overexpression, systematic mutation set, elevated temperature (39°C), abrogates toxicity PMID:27693355
- SLX4: null, systematic mutation set, elevated temperature, ramp temperature from ambient to 30 deg C immediately, hold 1 min at 30 deg C, ramp temperature from PMID:21814286
- MRPL33: null, systematic mutation set, elevated temperature, ramp temperature from ambient to 30 deg C immediately, hold 1 min at 30 deg C, ramp temperature from PMID:21814286
- SPR1: null, systematic mutation set, elevated temperature, ramp temperature from ambient to 30 deg C immediately, hold 1 min at 30 deg C, ramp temperature from PMID:21814286
- LYS5: null, systematic mutation set, elevated temperature, ramp temperature from ambient to 30 deg C immediately, hold 1 min at 30 deg C, ramp temperature from PMID:21814286
- SAC7: null, systematic mutation set, elevated temperature, ramp temperature from ambient to 30 deg C immediately, hold 1 min at 30 deg C, ramp temperature from PMID:21814286
- SEO1: null, systematic mutation set, elevated temperature, ramp temperature from ambient to 30 deg C immediately, hold 1 min at 30 deg C, ramp temperature from PMID:21814286
- YGR182C: null, systematic mutation set, elevated temperature, ramp temperature from ambient to 30 deg C immediately, hold 1 min at 30 deg C, ramp temperature from PMID:21814286
- MDH1: null, systematic mutation set, elevated temperature, ramp temperature from ambient to 30 deg C immediately, hold 1 min at 30 deg C, ramp temperature from PMID:21814286
- AIM21: null, systematic mutation set, elevated temperature, ramp temperature from ambient to 30 deg C immediately, hold 1 min at 30 deg C, ramp temperature from PMID:21814286
- POF1: null, systematic mutation set, elevated temperature, ramp temperature from ambient to 30 deg C immediately, hold 1 min at 30 deg C, ramp temperature from PMID:21814286
- MUP1: null, systematic mutation set, elevated temperature, ramp temperature from ambient to 30 deg C immediately, hold 1 min at 30 deg C, ramp temperature from PMID:21814286
- SDD2: null, systematic mutation set, elevated temperature, ramp temperature from ambient to 30 deg C immediately, hold 1 min at 30 deg C, ramp temperature from PMID:21814286
- ARO1: null, systematic mutation set, elevated temperature, ramp temperature from ambient to 30 deg C immediately, hold 1 min at 30 deg C, ramp temperature from PMID:21814286
- OSW7: null, systematic mutation set, elevated temperature, ramp temperature from ambient to 30 deg C immediately, hold 1 min at 30 deg C, ramp temperature from PMID:21814286
- PCL1: null, systematic mutation set, elevated temperature, ramp temperature from ambient to 30 deg C immediately, hold 1 min at 30 deg C, ramp temperature from PMID:21814286
- YDL144C: null, systematic mutation set, elevated temperature, ramp temperature from ambient to 30 deg C immediately, hold 1 min at 30 deg C, ramp temperature from PMID:21814286
- DFP3: null, systematic mutation set, elevated temperature, ramp temperature from ambient to 30 deg C immediately, hold 1 min at 30 deg C, ramp temperature from PMID:21814286
- FUN19 (Fun19p): null, systematic mutation set, elevated temperature, ramp temperature from ambient to 30 deg C immediately, hold 1 min at 30 deg C, ramp temperature from PMID:21814286
- YOR292C: null, systematic mutation set, elevated temperature, ramp temperature from ambient to 30 deg C immediately, hold 1 min at 30 deg C, ramp temperature from PMID:21814286
- URA8: null, systematic mutation set, elevated temperature, ramp temperature from ambient to 30 deg C immediately, hold 1 min at 30 deg C, ramp temperature from PMID:21814286
- SEG2: null, systematic mutation set, elevated temperature, ramp temperature from ambient to 30 deg C immediately, hold 1 min at 30 deg C, ramp temperature from PMID:21814286
- ATG22: null, systematic mutation set, elevated temperature, ramp temperature from ambient to 30 deg C immediately, hold 1 min at 30 deg C, ramp temperature from PMID:21814286
- TIM13: null, systematic mutation set, elevated temperature, ramp temperature from ambient to 30 deg C immediately, hold 1 min at 30 deg C, ramp temperature from PMID:21814286
- ARG1: null, systematic mutation set, elevated temperature, ramp temperature from ambient to 30 deg C immediately, hold 1 min at 30 deg C, ramp temperature from PMID:21814286
- YJR115W: null, systematic mutation set, elevated temperature, ramp temperature from ambient to 30 deg C immediately, hold 1 min at 30 deg C, ramp temperature from PMID:21814286
- MSA2: null, systematic mutation set, elevated temperature, ramp temperature from ambient to 30 deg C immediately, hold 1 min at 30 deg C, ramp temperature from PMID:21814286
- GPC1: null, systematic mutation set, elevated temperature, ramp temperature from ambient to 30 deg C immediately, hold 1 min at 30 deg C, ramp temperature from PMID:21814286
- ATH1: null, classical genetics, elevated temperature (40°C), increase in relative growth at the elevated temperature of 40 °C PMID:40076774; null, classical genetics, elevated temperature (40°C), increased relative growth at the elevated temperature of 40°C, after a prior freeze-thaw with an inc PMID:40076774
- AEP2 (Aep2p): null, systematic mutation set, elevated temperature, ramp temperature from ambient to 30 deg C immediately, hold 1 min at 30 deg C, ramp temperature from PMID:21814286
- CIN1: null, systematic mutation set, elevated temperature, ramp temperature from ambient to 30 deg C immediately, hold 1 min at 30 deg C, ramp temperature from PMID:21814286
- POL4: null, systematic mutation set, elevated temperature, ramp temperature from ambient to 30 deg C immediately, hold 1 min at 30 deg C, ramp temperature from PMID:21814286
- MSH5 (MutS family protein MSH5): null, systematic mutation set, elevated temperature, ramp temperature from ambient to 30 deg C immediately, hold 1 min at 30 deg C, ramp temperature from PMID:21814286
- CBC2: null, systematic mutation set, elevated temperature, ramp temperature from ambient to 30 deg C immediately, hold 1 min at 30 deg C, ramp temperature from PMID:21814286
- THI7: null, systematic mutation set, elevated temperature, ramp temperature from ambient to 30 deg C immediately, hold 1 min at 30 deg C, ramp temperature from PMID:21814286
- YER121W: null, systematic mutation set, elevated temperature, ramp temperature from ambient to 30 deg C immediately, hold 1 min at 30 deg C, ramp temperature from PMID:21814286
- AKR2: null, systematic mutation set, elevated temperature, ramp temperature from ambient to 30 deg C immediately, hold 1 min at 30 deg C, ramp temperature from PMID:21814286
- SIL1: null, systematic mutation set, elevated temperature, ramp temperature from ambient to 30 deg C immediately, hold 1 min at 30 deg C, ramp temperature from PMID:21814286
- ILV1 (threonine ammonia-lyase ILV1): null, systematic mutation set, elevated temperature, ramp temperature from ambient to 30 deg C immediately, hold 1 min at 30 deg C, ramp temperature from PMID:21814286
- MRPL27: null, systematic mutation set, elevated temperature, ramp temperature from ambient to 30 deg C immediately, hold 1 min at 30 deg C, ramp temperature from PMID:21814286
- SPO12: null, systematic mutation set, elevated temperature, ramp temperature from ambient to 30 deg C immediately, hold 1 min at 30 deg C, ramp temperature from PMID:21814286
- CAP1: null, systematic mutation set, elevated temperature, ramp temperature from ambient to 30 deg C immediately, hold 1 min at 30 deg C, ramp temperature from PMID:21814286
- RSA3: overexpression, classical genetics, elevated temperature (37°C) PMID:22093065
- EMP65: null, systematic mutation set, elevated temperature, ramp temperature from ambient to 30 deg C immediately, hold 1 min at 30 deg C, ramp temperature from PMID:21814286
- IRC10: null, systematic mutation set, elevated temperature, ramp temperature from ambient to 30 deg C immediately, hold 1 min at 30 deg C, ramp temperature from PMID:21814286
- RIM20: null, systematic mutation set, elevated temperature, ramp temperature from ambient to 30 deg C immediately, hold 1 min at 30 deg C, ramp temperature from PMID:21814286
- MDM12: null, systematic mutation set, elevated temperature, ramp temperature from ambient to 30 deg C immediately, hold 1 min at 30 deg C, ramp temperature from PMID:21814286
- RSA1: null, systematic mutation set, elevated temperature, ramp temperature from ambient to 30 deg C immediately, hold 1 min at 30 deg C, ramp temperature from PMID:21814286
- MSC6: null, systematic mutation set, elevated temperature, ramp temperature from ambient to 30 deg C immediately, hold 1 min at 30 deg C, ramp temperature from PMID:21814286
- PIP2: null, systematic mutation set, elevated temperature, ramp temperature from ambient to 30 deg C immediately, hold 1 min at 30 deg C, ramp temperature from PMID:21814286
- SDD4: null, systematic mutation set, elevated temperature, ramp temperature from ambient to 30 deg C immediately, hold 1 min at 30 deg C, ramp temperature from PMID:21814286
- PFA4 (palmitoyltransferase PFA4): null, systematic mutation set, elevated temperature, ramp temperature from ambient to 30 deg C immediately, hold 1 min at 30 deg C, ramp temperature from PMID:21814286
- SMA1: null, systematic mutation set, elevated temperature, ramp temperature from ambient to 30 deg C immediately, hold 1 min at 30 deg C, ramp temperature from PMID:21814286
- DAL1: null, systematic mutation set, elevated temperature, ramp temperature from ambient to 30 deg C immediately, hold 1 min at 30 deg C, ramp temperature from PMID:21814286
- GIS1: null, systematic mutation set, elevated temperature, ramp temperature from ambient to 30 deg C immediately, hold 1 min at 30 deg C, ramp temperature from PMID:21814286
- SIP5: null, systematic mutation set, elevated temperature, ramp temperature from ambient to 30 deg C immediately, hold 1 min at 30 deg C, ramp temperature from PMID:21814286
- PET18: null, systematic mutation set, elevated temperature, ramp temperature from ambient to 30 deg C immediately, hold 1 min at 30 deg C, ramp temperature from PMID:21814286
- YNL266W: null, systematic mutation set, elevated temperature, ramp temperature from ambient to 30 deg C immediately, hold 1 min at 30 deg C, ramp temperature from PMID:21814286
- GPN2: conditional, classical genetics, elevated temperature (37°C), temperature sensitive; rescued by overexpression of either RPC10 or RBA50 PMID:29661922
- FMP40: null, systematic mutation set, elevated temperature, ramp temperature from ambient to 30 deg C immediately, hold 1 min at 30 deg C, ramp temperature from PMID:21814286
- YKL033W-A (haloacid dehalogenase superfamily protein): null, systematic mutation set, elevated temperature, ramp temperature from ambient to 30 deg C immediately, hold 1 min at 30 deg C, ramp temperature from PMID:21814286
- YNL285W: null, systematic mutation set, elevated temperature, ramp temperature from ambient to 30 deg C immediately, hold 1 min at 30 deg C, ramp temperature from PMID:21814286
- YRF1-6: null, systematic mutation set, elevated temperature, ramp temperature from ambient to 30 deg C immediately, hold 1 min at 30 deg C, ramp temperature from PMID:21814286
- UBP15: null, systematic mutation set, elevated temperature, ramp temperature from ambient to 30 deg C immediately, hold 1 min at 30 deg C, ramp temperature from PMID:21814286
- YAL045C: null, systematic mutation set, elevated temperature, ramp temperature from ambient to 30 deg C immediately, hold 1 min at 30 deg C, ramp temperature from PMID:21814286
- RTG1 (Rtg1p): null, systematic mutation set, elevated temperature, ramp temperature from ambient to 30 deg C immediately, hold 1 min at 30 deg C, ramp temperature from PMID:21814286
- LFT1: null, systematic mutation set, elevated temperature, ramp temperature from ambient to 30 deg C immediately, hold 1 min at 30 deg C, ramp temperature from PMID:21814286
- PEX11: null, systematic mutation set, elevated temperature, ramp temperature from ambient to 30 deg C immediately, hold 1 min at 30 deg C, ramp temperature from PMID:21814286
- YDL211C: null, systematic mutation set, elevated temperature, ramp temperature from ambient to 30 deg C immediately, hold 1 min at 30 deg C, ramp temperature from PMID:21814286
- SKT5: null, systematic mutation set, elevated temperature, ramp temperature from ambient to 30 deg C immediately, hold 1 min at 30 deg C, ramp temperature from PMID:21814286
- DNL4: null, systematic mutation set, elevated temperature, ramp temperature from ambient to 30 deg C immediately, hold 1 min at 30 deg C, ramp temperature from PMID:21814286
- BSC4 (Bsc4p): null, systematic mutation set, elevated temperature, ramp temperature from ambient to 30 deg C immediately, hold 1 min at 30 deg C, ramp temperature from PMID:21814286
- ATX2: null, systematic mutation set, elevated temperature, ramp temperature from ambient to 30 deg C immediately, hold 1 min at 30 deg C, ramp temperature from PMID:21814286
- CCR4: null, systematic mutation set, elevated temperature, ramp temperature from ambient to 30 deg C immediately, hold 1 min at 30 deg C, ramp temperature from PMID:21814286
- RPA49: null, systematic mutation set, elevated temperature, ramp temperature from ambient to 30 deg C immediately, hold 1 min at 30 deg C, ramp temperature from PMID:21814286
- SFA1: null, systematic mutation set, elevated temperature, ramp temperature from ambient to 30 deg C immediately, hold 1 min at 30 deg C, ramp temperature from PMID:21814286
- APS3: null, systematic mutation set, elevated temperature, ramp temperature from ambient to 30 deg C immediately, hold 1 min at 30 deg C, ramp temperature from PMID:21814286
- MMS2: null, systematic mutation set, elevated temperature, ramp temperature from ambient to 30 deg C immediately, hold 1 min at 30 deg C, ramp temperature from PMID:21814286
- OSI1: null, systematic mutation set, elevated temperature, ramp temperature from ambient to 30 deg C immediately, hold 1 min at 30 deg C, ramp temperature from PMID:21814286
- MIX17: null, systematic mutation set, elevated temperature, ramp temperature from ambient to 30 deg C immediately, hold 1 min at 30 deg C, ramp temperature from PMID:21814286
- YGL140C: null, systematic mutation set, elevated temperature, ramp temperature from ambient to 30 deg C immediately, hold 1 min at 30 deg C, ramp temperature from PMID:21814286
- CBP3: null, systematic mutation set, elevated temperature, ramp temperature from ambient to 30 deg C immediately, hold 1 min at 30 deg C, ramp temperature from PMID:21814286
- JJJ1: null, systematic mutation set, elevated temperature, ramp temperature from ambient to 30 deg C immediately, hold 1 min at 30 deg C, ramp temperature from PMID:21814286
- FAU1: null, systematic mutation set, elevated temperature, ramp temperature from ambient to 30 deg C immediately, hold 1 min at 30 deg C, ramp temperature from PMID:21814286
- RPB9: null, systematic mutation set, elevated temperature, ramp temperature from ambient to 30 deg C immediately, hold 1 min at 30 deg C, ramp temperature from PMID:21814286
- TPS3: null, systematic mutation set, elevated temperature, ramp temperature from ambient to 30 deg C immediately, hold 1 min at 30 deg C, ramp temperature from PMID:21814286
- BSC5: null, systematic mutation set, elevated temperature, ramp temperature from ambient to 30 deg C immediately, hold 1 min at 30 deg C, ramp temperature from PMID:21814286
- YOL036W: null, systematic mutation set, elevated temperature, ramp temperature from ambient to 30 deg C immediately, hold 1 min at 30 deg C, ramp temperature from PMID:21814286
- KTR7: null, systematic mutation set, elevated temperature, ramp temperature from ambient to 30 deg C immediately, hold 1 min at 30 deg C, ramp temperature from PMID:21814286
- TDH2: null, systematic mutation set, elevated temperature, ramp temperature from ambient to 30 deg C immediately, hold 1 min at 30 deg C, ramp temperature from PMID:21814286
- SAM2: null, systematic mutation set, elevated temperature, ramp temperature from ambient to 30 deg C immediately, hold 1 min at 30 deg C, ramp temperature from PMID:21814286
- YOR263C: null, systematic mutation set, elevated temperature, ramp temperature from ambient to 30 deg C immediately, hold 1 min at 30 deg C, ramp temperature from PMID:21814286
- FUN30: null, systematic mutation set, elevated temperature, ramp temperature from ambient to 30 deg C immediately, hold 1 min at 30 deg C, ramp temperature from PMID:21814286
- YOR296W: null, systematic mutation set, elevated temperature, ramp temperature from ambient to 30 deg C immediately, hold 1 min at 30 deg C, ramp temperature from PMID:21814286
- FUN14: null, systematic mutation set, elevated temperature, ramp temperature from ambient to 30 deg C immediately, hold 1 min at 30 deg C, ramp temperature from PMID:21814286
- HMS1: null, systematic mutation set, elevated temperature, ramp temperature from ambient to 30 deg C immediately, hold 1 min at 30 deg C, ramp temperature from PMID:21814286
- CRS5: null, systematic mutation set, elevated temperature, ramp temperature from ambient to 30 deg C immediately, hold 1 min at 30 deg C, ramp temperature from PMID:21814286
- RSR1 (Ras family GTPase RSR1): null, systematic mutation set, elevated temperature, ramp temperature from ambient to 30 deg C immediately, hold 1 min at 30 deg C, ramp temperature from PMID:21814286
- PDP3: null, systematic mutation set, elevated temperature, ramp temperature from ambient to 30 deg C immediately, hold 1 min at 30 deg C, ramp temperature from PMID:21814286
- YOR325W: null, systematic mutation set, elevated temperature, ramp temperature from ambient to 30 deg C immediately, hold 1 min at 30 deg C, ramp temperature from PMID:21814286
- DBR1: null, systematic mutation set, elevated temperature, ramp temperature from ambient to 30 deg C immediately, hold 1 min at 30 deg C, ramp temperature from PMID:21814286
- PAU8: null, systematic mutation set, elevated temperature, ramp temperature from ambient to 30 deg C immediately, hold 1 min at 30 deg C, ramp temperature from PMID:21814286
- DAL5: null, systematic mutation set, elevated temperature, ramp temperature from ambient to 30 deg C immediately, hold 1 min at 30 deg C, ramp temperature from PMID:21814286
- YOL035C: null, systematic mutation set, elevated temperature, ramp temperature from ambient to 30 deg C immediately, hold 1 min at 30 deg C, ramp temperature from PMID:21814286
- YOR318C: null, systematic mutation set, elevated temperature, ramp temperature from ambient to 30 deg C immediately, hold 1 min at 30 deg C, ramp temperature from PMID:21814286
- FMS1: null, systematic mutation set, elevated temperature, ramp temperature from ambient to 30 deg C immediately, hold 1 min at 30 deg C, ramp temperature from PMID:21814286
- GRR1: null, systematic mutation set, elevated temperature, ramp temperature from ambient to 30 deg C immediately, hold 1 min at 30 deg C, ramp temperature from PMID:21814286
- PUG1 (Pug1p): null, systematic mutation set, elevated temperature, ramp temperature from ambient to 30 deg C immediately, hold 1 min at 30 deg C, ramp temperature from PMID:21814286
- YBR116C: null, systematic mutation set, elevated temperature, ramp temperature from ambient to 30 deg C immediately, hold 1 min at 30 deg C, ramp temperature from PMID:21814286
- YDL114W (short-chain dehydrogenase/reductase): null, systematic mutation set, elevated temperature, ramp temperature from ambient to 30 deg C immediately, hold 1 min at 30 deg C, ramp temperature from PMID:21814286
- SSE1: null, systematic mutation set, elevated temperature, ramp temperature from ambient to 30 deg C immediately, hold 1 min at 30 deg C, ramp temperature from PMID:21814286
- AMD1: null, systematic mutation set, elevated temperature, ramp temperature from ambient to 30 deg C immediately, hold 1 min at 30 deg C, ramp temperature from PMID:21814286
- MCH1: null, systematic mutation set, elevated temperature, ramp temperature from ambient to 30 deg C immediately, hold 1 min at 30 deg C, ramp temperature from PMID:21814286
- YER010C: null, systematic mutation set, elevated temperature, ramp temperature from ambient to 30 deg C immediately, hold 1 min at 30 deg C, ramp temperature from PMID:21814286
- PAD1: null, systematic mutation set, elevated temperature, ramp temperature from ambient to 30 deg C immediately, hold 1 min at 30 deg C, ramp temperature from PMID:21814286
- MYG1: null, systematic mutation set, elevated temperature, ramp temperature from ambient to 30 deg C immediately, hold 1 min at 30 deg C, ramp temperature from PMID:21814286
- YML057C-A: null, systematic mutation set, elevated temperature, ramp temperature from ambient to 30 deg C immediately, hold 1 min at 30 deg C, ramp temperature from PMID:21814286
- CNB1: null, systematic mutation set, elevated temperature, ramp temperature from ambient to 30 deg C immediately, hold 1 min at 30 deg C, ramp temperature from PMID:21814286
- NOP16: null, systematic mutation set, elevated temperature, ramp temperature from ambient to 30 deg C immediately, hold 1 min at 30 deg C, ramp temperature from PMID:21814286
- ALP1: null, systematic mutation set, elevated temperature, ramp temperature from ambient to 30 deg C immediately, hold 1 min at 30 deg C, ramp temperature from PMID:21814286
- ACB1: null, systematic mutation set, elevated temperature, ramp temperature from ambient to 30 deg C immediately, hold 1 min at 30 deg C, ramp temperature from PMID:21814286
- HOM6: null, systematic mutation set, elevated temperature, ramp temperature from ambient to 30 deg C immediately, hold 1 min at 30 deg C, ramp temperature from PMID:21814286
- PRM7: null, systematic mutation set, elevated temperature, ramp temperature from ambient to 30 deg C immediately, hold 1 min at 30 deg C, ramp temperature from PMID:21814286
- LYS21: null, systematic mutation set, elevated temperature, ramp temperature from ambient to 30 deg C immediately, hold 1 min at 30 deg C, ramp temperature from PMID:21814286
- SLY41: null, systematic mutation set, elevated temperature, ramp temperature from ambient to 30 deg C immediately, hold 1 min at 30 deg C, ramp temperature from PMID:21814286
- ACL4: null, systematic mutation set, elevated temperature, ramp temperature from ambient to 30 deg C immediately, hold 1 min at 30 deg C, ramp temperature from PMID:21814286
- BUL1: null, systematic mutation set, elevated temperature, ramp temperature from ambient to 30 deg C immediately, hold 1 min at 30 deg C, ramp temperature from PMID:21814286
- MTC6 (Mtc6p): overexpression, systematic mutation set, elevated temperature (39°C), abrogates toxicity PMID:27693355
- SIR4: null, systematic mutation set, elevated temperature, ramp temperature from ambient to 30 deg C immediately, hold 1 min at 30 deg C, ramp temperature from PMID:21814286
- LST4: null, systematic mutation set, elevated temperature, ramp temperature from ambient to 30 deg C immediately, hold 1 min at 30 deg C, ramp temperature from PMID:21814286
- PHR1: null, systematic mutation set, elevated temperature, ramp temperature from ambient to 30 deg C immediately, hold 1 min at 30 deg C, ramp temperature from PMID:21814286
- PHO5: null, systematic mutation set, elevated temperature, ramp temperature from ambient to 30 deg C immediately, hold 1 min at 30 deg C, ramp temperature from PMID:21814286
- YOR029W: null, systematic mutation set, elevated temperature, ramp temperature from ambient to 30 deg C immediately, hold 1 min at 30 deg C, ramp temperature from PMID:21814286
- CHS5: null, systematic mutation set, elevated temperature, ramp temperature from ambient to 30 deg C immediately, hold 1 min at 30 deg C, ramp temperature from PMID:21814286
- FUS1: null, systematic mutation set, elevated temperature, ramp temperature from ambient to 30 deg C immediately, hold 1 min at 30 deg C, ramp temperature from PMID:21814286
- TRM13: null, systematic mutation set, elevated temperature, ramp temperature from ambient to 30 deg C immediately, hold 1 min at 30 deg C, ramp temperature from PMID:21814286
- MRPL40: null, systematic mutation set, elevated temperature, ramp temperature from ambient to 30 deg C immediately, hold 1 min at 30 deg C, ramp temperature from PMID:21814286
- YOR289W: null, systematic mutation set, elevated temperature, ramp temperature from ambient to 30 deg C immediately, hold 1 min at 30 deg C, ramp temperature from PMID:21814286
- ARI1: null, systematic mutation set, elevated temperature, ramp temperature from ambient to 30 deg C immediately, hold 1 min at 30 deg C, ramp temperature from PMID:21814286
- FUN12: null, systematic mutation set, elevated temperature, ramp temperature from ambient to 30 deg C immediately, hold 1 min at 30 deg C, ramp temperature from PMID:21814286
